Organism: Rattus norvegicus
Source: Rat Genome Database disease ontology annotations
Evidence codes: IMP mutant phenotype; ISO sequence orthology; ISS sequence or structural similarity

Genes annotated directly (5):
- Col7a1 (collagen type VII alpha 1 chain): IMP PMID:38722855; ISO from ClinVar PMID:10084325; ISS from MouseDO
- Col7a1<em1Jtol>: IMP PMID:38722855
- Epn3 (epsin 3): ISO from ClinVar PMID:25741868
- Grip1 (glutamate receptor interacting protein 1): ISS from MouseDO
- Mmp1 (matrix metallopeptidase 1): ISO from ClinVar PMID:25741868

Disease: recessive dystrophic epidermolysis bullosa
An epidermolysis bullosa dystrophica characterized by recurrent blistering at the level of the sublamina densa beneath the cutaneous basement membrane; it has material basis in homozygous or compound heterozygous mutation in the gene encoding type VII collagen (COL7A1) on chromosome 3p21.
Identifier: DOID:0060642
Synonyms: autosomal recessive dystrophic epidermolysis bullosa generalisata gravis; autosomal recessive dystrophic epidermolysis bullosa, Hallopeau-Siemens type; autosomal recessive epidermolysis bullosa dystrophica inversa; dystrophic epidermolysis bullosa, autosomal recessive; epidermolysis bullosa dystrophica, AR; epidermolysis bullosa dystrophica, autosomal recessive
Parent terms: is a autosomal recessive disease; is a epidermolysis bullosa dystrophica
